# RNA polymerase II complex binding

Organism: Homo sapiens
Source: Harmonizome dataset GO Molecular Function Annotations 2023
Set type: molecular function
Association: gene-molecular function associations from curated gene annotations
Measurement: association by literature curation

Interacting selectively and non-covalently with RNA polymerase II core enzyme, a multisubunit eukaryotic nuclear RNA polymerase typically composed of twelve subunits. (Gene Ontology, GO_0000993)

Genes (32):
AGO1, AGO2, BRD4, CCAR2, CDC73, COX7A2L, CTR9, DHX9, ELOF1, ELP2, ELP4, ERCC5, ESRRB, GTF2B, HNRNPU, NCOA3, PCF11, PCIF1, PEX2, RECQL5, RPRD1A, RPRD1B, RPRD2, RTRAF, SCAF8,
SMYD2, SUPT4H1, URI1, UVSSA, WAC, WDR43, ZNF326

Link: http://amigo.geneontology.org/amigo/term/GO:0000993
